Gene set: Mental retardation gynecomastia obesity X-linked
Species: Homo sapiens
Database: Enrichr library Rare Diseases AutoRIF Gene Lists
Set type: genes associated with a disease
Resource: https://amp.pharm.mssm.edu/geneshot/

Genes (9):
- ATRX (ATRX chromatin remodeler)
- FMR1 (fragile X messenger ribonucleoprotein 1)
- HDAC8 (histone deacetylase 8)
- MECP2 (methyl-CpG binding protein 2)
- PCDH11X (protocadherin 11 X-linked)
- PCDH11Y (protocadherin 11 Y-linked)
- PCDH19 (protocadherin 19)
- PHF6 (PHD finger protein 6)
- SLC16A2 (solute carrier family 16 member 2)
